Organism: Homo sapiens
Source: Harmonizome dataset TargetScan Predicted Nonconserved microRNA Targets
Set type: microRNA
Association: target gene-microRNA associations predicted using nonconserved miRNA seed sequences
Measurement: association by computational motif search

Genes (585):
GPM6B, KCNJ2, IMPG2, ASH2L, RYK, RNF144A, WASHC4, MEIOB, ESF1, ZKSCAN3, DNAI4, HDX, TFAM, IQGAP2, KRTAP24-1, H2BC12, CD46, ABCE1, GMNN, ATF2, ZNF182, STK10, PLSCR4, ALDH16A1, SMIM20,
KBTBD3, ACSBG1, SYNE2, COL14A1, EXOC6, TNN, PTGER3, LOC554223, SGK1, SCN3B, IPO7, NR2E3, ZXDB, C19orf73, TBC1D21, HARS2, TAFA1, RASGRP1, ABCC5, UQCRQ, TMEM33, RSBN1, ZNF519, MIF4GD, ENOX1,
GTF3C1, BACE2, DHFR, ENOPH1, KLF3, CREG2, CREG1, SPIB, PTPRO, HSD17B7, HMGCL, CEP19, VMA21, DNAJB12, PCTP, VWA3A, JAK3, AP2B1, PHKA2, MUC12, MRPS25, OAS2, DHFR2, ODF2, PPP2R5A,
THAP12, VPS35L, MRPS27, TMEM209, SULT4A1, SDR16C5, SCARF1, NDP, RARRES1, SLC26A11, PRH2, MTNAP1, RRAGD, TMEM87B, OPALIN, ANKRD10, NFYB, MPP3, PDZD7, RAP2A, GNB5, RELA, GUCY2C, ADA2, WWP2,
ARMC5, LDHA, SEPTIN7, USP44, FBXO47, DPYD, PRDM1, C1orf141, ITIH5, CHD1, ZNF691, SMAD1, PRLR, PBX1, RGPD3, FAM90A1, OLR1, QSER1, DDX46, AHSA2P, ZNF671, DUXA, GOLT1B, CELF1, NLRP9,
ICAM4, BRCC3, MRGPRX2, ADAMTS13, INSR, KCNB1, RAMP1, EIF2A, CFAP77, SF3A1, GTF2H1, EEIG2, TGIF2, C14orf119, ST3GAL6, RASGRP4, GCOM1, CXCR6, PATE4, POU2AF1, EAF1, TUBD1, ZNF681, CCDC9, GCC2,
COX7C, LRRTM2, UBE2G2, USP46, DENND11, CD84, TSEN34, BAX, GUCA1B, CDPF1, ARHGAP11A, CDC73, PUDP, VAC14, GPLD1, KDM3A, AIRE, ZNF333, MINPP1, DRC3, NODAL, CASTOR1, FAM13A, COX18, CCNI2,
TUBB4A, FAM90A7, ZNF2, CSRNP1, UTP15, CD1D, MAP3K13, DCUN1D5, RNF40, SAP30L, SLC39A14, HIP1R, ANKDD1A, CFHR5, GALC, C4orf46, CEP43, ZNF469, FBXL4, CCL1, ILDR2, DEPP1, MYOZ3, IFT52, ACOT11,
KCTD10, DOCK8, UBA6, SH3GL3, SLC26A5, ARHGEF4, RGPD5, CARD14, SNX8, IFFO2, MYCL, ZNF512, SLC41A1, GBP6, SNX6, SFMBT2, RGPD8, GTF3C5, MYD88, RGPD4, RAB39A, SPATA6, RGPD6, BARHL2, MON2,
CALCR, ELN, MAN1A1, SEC14L5, SERPINA4, TRIM26, GPC1, ADRA2B, UBXN6, DPH6, EHBP1, KLHL5, PDSS2, KLHL4, UPK1A, ADD2, LRRC20, PLA2G15, ZNF704, GOLPH3L, FSCN1, ANKHD1, UCK1, SRRM4, CD209,
NOTCH4, KIF4A, UBR5, KIF4B, RASEF, GALNT14, CD93, RALGDS, MKLN1, LRRC2, PEF1, CCNF, WNT4, SLC13A5, RNF157, CYB5D1, MDC1, DAZAP2, PIP4P2, RPS26, STK39, TSFM, CHST7, ADGRL1, PCNX1,
TMEM132B, SP3, KMT5B, TBC1D22B, BTF3L4, ZNF300, VGLL3, RTN1, POC1B, C6orf120, SLC22A4, ADAP2, COL6A6, STYK1, GNPAT, LYL1, ZNF177, ANKS4B, ARFGEF1, IPO5, TSEN54, SIRPA, NDUFAF4, LYRM9, MANEA,
PAK5, ZSCAN16, H3-3B, NMD3, SAMD12, ZNF280C, PCDH11X, PRRT2, GPR132, KRTCAP3, GCK, TRIAP1, SEMA6D, EGLN3, STRA6, ZNF649, C3orf38, KIF1C, SLC25A24, FXYD6, RAX, PADI1, CTR9, ZNF559-ZNF177, TTC33,
FGD5, UST, PIK3CA, HNRNPDL, C2orf68, ANKRD16, ARSI, LSM2, MOB3A, SLC9A6, PAAF1, POLR2D, RSPO2, SRC, PPP1R15B, USP47, ACE2, ZNF197, LYRM7, CWC25, MMD2, GPSM2, CD300LB, NBPF11, XPNPEP2,
HSPB6, HAGHL, FCGR3A, SGCD, TBXA2R, CYP1A1, PRELID2, TYRO3, ALDH1L2, WNT6, NHS, SETD5, RAI1, ZDHHC3, RAMP3, ZFP36L2, PXT1, MMUT, LAMP3, TRPM8, TSHR, ANKRD6, PLPBP, ATMIN, CENPE,
CCDC9B, NLRP1, SOCS2, MAB21L2, ZNF471, PNPLA4, DTWD2, CYP19A1, FCGR3B, NBPF15, CDC14A, TSPAN5, MAPKAPK5, BPNT2, CCDC73, UAP1, SLC5A8, ZNF426, PAQR5, SEM1, TTF1, DTD2, SIK3, BEST1, TRIM25,
DROSHA, TRPV3, TPGS2, LOC100289561, SIM1, NFASC, C10orf67, CTDSPL2, MFAP5, AVPR1A, SLC37A2, CYP3A4, SLCO2A1, EPB41L3, RB1, ALPL, ZNF627, ZNF568, FANCA, TPCN1, INO80C, GPR65, ADI1, MAP7D3, ENDOU,
CHLSN, SEMA4D, XYLB, CLRN3, STXBP4, PGC, FBXW11, SLC31A2, LMNB1, ZMAT4, NGDN, BTN2A2, PCDHA9, ESM1, ARF6, MAN2A2, ZNF33B, SLC25A16, STUM, CLNS1A, MRPL52, TMEM26, RETREG1, MAP3K21, USP54,
INPP4A, PPP6R3, IGSF3, ZNF584, RIOK2, GRIA4, NKD1, AOPEP, KLHDC7A, CHDH, ZNF33A, VPS26B, DYDC2, ARPIN, KEAP1, PDE3B, SLC17A4, TOM1L2, EPB41L1, TCAIM, EIF5A2, PACS2, KIAA1549, ZNF763, BTBD7,
NDUFC1, FAM229B, ZNF20, SP1, CXCL13, CCDC14, SETD6, TRIM29, BLTP3B, SFT2D2, CRHR2, RNF145, IQGAP3, PTPN7, EVC, C3orf52, EXO1, GATAD2B, SNN, MOCS1, TCF3, PPP2R2C, PKHD1, YBEY, ITSN2,
CLDN18, TSPAN15, FCRLA, HES2, RD3, PXDC1, BEAN1, SH3TC2, STAG3L1, KMT2A, CHORDC1, STK38, UPP2, UBR2, AK2, ADGRF2P, CD2, TCEAL7, MBL2, VPS18, TGOLN2, HEPN1, WSCD1, SNX1, THAP6,
BTN2A1, SCN5A, DEFB107A, UBAP2, BIRC2, SMAD2, FBXO4, DEFB107B, MAZ, UQCC3, SNAI1, RRM2B, TWIST1, SARM1, EDEM3, INSM2, USP51, C8orf44, SSX2IP, ASPH, KREMEN1, TMEM218, LEP, ATG16L1, LINC02874,
RIPOR2, N4BP2L1, EEIG1, DUSP10, HCRTR1, EPPK1, RAB42, CYS1, MLLT1, HOOK2, DEK, FAM124A, CHID1, HMGCS1, SART3, PCYT2, ARNT, ITGA4, PTP4A1, HINT2, WDFY3, VPS35, ADAMTS5, ARHGEF40, ALKBH1,
PLEKHH1, ZNF853, VCAM1, OSTC, EMILIN3, HHIPL1, PIK3C2A, MBTD1, SLC22A12, RCOR1

Gene set: hsa-miR-520a-5p
Link: http://www.targetscan.org/cgi-bin/targetscan/vert_70/targetscan.cgi?mirg=hsa-miR-520a-5p
